# GOBP_POSITIVE_REGULATION_OF_CHOLESTEROL_IMPORT

Organism: Mus musculus
Source: MSigDB 2026.2.Mm, GO biological process

positive regulation of cholesterol import

Members (5):
Commd1, Lrp1, Mpo, Scp2, Washc1

Exact source: GO:1904109
